Organism: Caenorhabditis elegans
Source: WormEnrichr library Anatomic Associations WormBase 2018
Set type: genes associated with an anatomical structure

Genes (20):
ceh-13, hlh-25, hlh-26, hlh-27, hlh-29, inx-3, lit-1, mes-3, mom-2, mrg-1, nhr-2, plp-1, ref-1, scc-1, sdz-33, sdz-36, sdz-4, sun-1, ten-1, wee-1.1

Gene set: ABprp(WBbt:0006451)
